Organism: Homo sapiens
Source: miEAA, GO Annotations indirect mature

microRNAs (2):
hsa-miR-1260b, hsa-miR-142-3p

microRNA set: D-ribulose-phosphate 3-epimerase activity (GO:0004750)
